# thiosulfate-thiol sulfurtransferase activity

Organism: Canis lupus familiaris
Source: Gene Ontology annotations
Aspect: molecular function
Evidence codes: IEA electronic annotation

Catalysis of the reaction: thiosulfate + 2 glutathione = glutathione disulfide + hydrogen sulfide + sulfite + 2 H+.

Genes annotated directly (1):
- TSTD1 (thiosulfate sulfurtransferase like domain containing 1): enables, IEA

Identifier: GO:0050337
Synonyms: thiosulphate-thiol sulphurtransferase activity
Parent terms: is a sulfurtransferase activity
